# carboxy-lyase activity

Organism: Danio rerio
Source: Gene Ontology annotations
Aspect: molecular function
Evidence codes: IBA biological aspect of ancestor; IEA electronic annotation; ISS sequence or structural similarity

Catalysis of the nonhydrolytic addition or removal of a carboxyl group to or from a compound.

Genes annotated directly (1):
- echdc1 (ethylmalonyl-CoA decarboxylase 1): enables, ISS; IBA

Genes annotated directly: enables, IEA (7):
- coq4 (coenzyme Q4 homolog (S. cerevisiae))
- csad (cysteine sulfinic acid decarboxylase)
- gad1a (glutamate decarboxylase 1a)
- gad2 (glutamate decarboxylase 2)
- gad3 (glutamate decarboxylase 3)
- hdc (histidine decarboxylase)
- mvda (mevalonate (diphospho) decarboxylase a)

Further genes annotated to more specific terms (10):
- umps (uridine monophosphate synthetase)
- urad (ureidoimidazoline (2-oxo-4-hydroxy-4-carboxy-5-) decarboxylase)
- urod (uroporphyrinogen decarboxylase)
- acod1 (aconitate decarboxylase 1)
- azin1b (antizyme inhibitor 1b)
- azin1a (antizyme inhibitor 1a)
- ppcdc (phosphopantothenoylcysteine decarboxylase)
- ggcx (gamma-glutamyl carboxylase)
- pisd (phosphatidylserine decarboxylase)
- uxs1 (UDP-glucuronate decarboxylase 1)

Identifier: GO:0016831
Synonyms: decarboxylase activity
Parent terms: is a carbon-carbon lyase activity
Child terms with annotated genes: diphosphomevalonate decarboxylase activity (1); glutamate decarboxylase activity (3); histidine decarboxylase activity (1); methyl/ethyl malonyl-CoA decarboxylase activity (1); ornithine decarboxylase activity (2); orotidine-5'-phosphate decarboxylase activity (1); phosphatidylserine decarboxylase activity (1); phosphopantothenoylcysteine decarboxylase activity (1); sulfinoalanine decarboxylase activity (1); uroporphyrinogen decarboxylase activity (1); gamma-glutamyl carboxylase activity (1); aconitate decarboxylase activity (1); UDP-glucuronate decarboxylase activity (1); 2-oxo-4-hydroxy-4-carboxy-5-ureidoimidazoline decarboxylase activity (1); 4-hydroxy-3-methoxy-5-polyprenylbenzoate decarboxylase activity (1)
